# Bcl3 (B cell leukemia/lymphoma 3)

Organism: Mus musculus
Source: RegNetwork

Targets (8):
Ubc, Relb, Cyld, Psd, Nfkb1, Nfkb2, Il9, Tnf
